Organism: Homo sapiens
Source: Rat Genome Database disease ontology annotations
Evidence codes: IAGP association of genotype and phenotype

Genes annotated directly (1):
- NDUFB9 (NADH:ubiquinone oxidoreductase subunit B9): IAGP from ClinVar; IAGP from OMIM; IAGP from ClinVar PMID:22200994; 2 more

Disease: nuclear type mitochondrial complex I deficiency 24
A nuclear type mitochondrial complex I deficiency that has material basis in homozygous or compound heterozygous mutation in the NDUFB9 gene on chromosome 8q24.13.
Identifier: DOID:0112079
Synonyms: MC1DN24; NDUFB9-RELATED CONDITION
Parent terms: is a autosomal recessive disease; is a nuclear type mitochondrial complex I deficiency
